Childhood-onset progressive contractures-limb-girdle weakness-muscle dystrophy syndrome
Homo sapiens, Orphanet rare diseases and associated genes

A progressive muscular dystrophy characterized by co-existence of limb-girdle weakness and diffuse joint contractures without cardiomyopathy. Patients present lower limb weakness progressing to involve also upper limbs and axial muscles and eventually leading to permanent loss of ambulation, widespread joint contractures in the limbs and sometimes the spine, and variable respiratory involvement. Morphological changes in muscle biopsies include rimmed vacuoles, increased internal nuclei, cytoplasmic bodies, and a dystrophic pattern.

Identifier: ORPHA:466921
Parent terms: is a Progressive muscular dystrophy

Associated genes (1):
- TTN (titin): disease-causing germline mutation(s) (loss of function), PMID:26581302
